Organism: Saccharomyces cerevisiae S288C
Source: Alliance of Genome Resources disease annotations
Evidence codes: IEA electronic annotation

Associated genes (1):
- YPR003C (uncharacterized protein): implicated via orthology, IEA based on SLC26A2 (Hsa)

Disease: multiple epiphyseal dysplasia 4
A multiple epiphyseal dysplasia that has material basis in homozygous mutation in the SLC26A2 gene on chromosome 5q32.
Identifier: DOID:0070300
Synonyms: autosomal recessive multiple epiphyseal dysplasia; EDM4; MED4; MULTIPLE EPIPHYSEAL DYSPLASIA TYPE 4; multiple epiphyseal dysplasia with bilateral patellae; multiple epiphyseal dysplasia with bilayered patellae
Parent terms: is a autosomal recessive disease; is a multiple epiphyseal dysplasia
